# CPS1

Organism: Homo sapiens
Source: miEAA, NPInter mature

microRNAs (37):
- hsa-miR-7-2-3p
- hsa-miR-6504-3p
- hsa-miR-548j-5p
- hsa-miR-124-3p
- hsa-miR-3169
- hsa-miR-518a-3p
- hsa-miR-548b-3p
- hsa-miR-548w
- hsa-miR-193b-3p
- hsa-miR-134-5p
- hsa-miR-548p
- hsa-miR-506-3p
- hsa-miR-149-3p
- hsa-miR-1255b-5p
- hsa-miR-3136-5p
- hsa-miR-302f
- hsa-miR-548c-3p
- hsa-miR-3118
- hsa-miR-548a-5p
- hsa-miR-559
- hsa-miR-216b-5p
- hsa-miR-216a-3p
- hsa-miR-520d-3p
- hsa-miR-548h-5p
- hsa-miR-6835-3p
- hsa-miR-495-3p
- hsa-miR-527
- hsa-miR-372-3p
- hsa-miR-7-1-3p
- hsa-miR-3185
- hsa-miR-888-3p
- hsa-miR-1255a
- hsa-miR-302d-3p
- hsa-miR-548d-3p
- hsa-miR-2052
- hsa-miR-3064-3p
- hsa-miR-548i
